Disease: End Stage Liver Disease
Species: Homo sapiens
Database: DisGeNET, curated associations
UMLS: C0745744
Class: Disease or Syndrome

Associated genes (4):
- TSPO (translocator protein): score 0.31; CTD; 1 papers
- MAOA (monoamine oxidase A): score 0.30; CTD; 1 papers
- NOS1 (nitric oxide synthase 1): score 0.30; CTD; 1 papers
- ABCB4 (ATP binding cassette subfamily B member 4): score 0.30; CTD; 1 papers
